Transcription factor: DPF3 (double PHD fingers 3)
Species: Homo sapiens
Database: ChEA3 tissue library, innate immunity
Content: genes co-expressed with the factor in samples of this tissue

Co-expressed genes (300):
ZNF827, KLHL42, PCDHGC3, ZNF532, TMTC4, PTPRG, WASF1, DZIP3, SHC3, TEAD1, CNPY1, FAT1, PGAP4, ZNF521, HNRNPA2B1, ABI2, CNR1, TSPYL4, TUSC3, SPTBN1, NUCKS1, RBFOX2, ZC3H13, PARD3, CACNG8,
NCAM2, DZIP1, RNF182, AGAP1, SEC63, ZNF536, PROM1, ADCY6, ZFYVE9, NAP1L1, ST8SIA1, FAM184A, TMEM263, KCTD3, MYH10, GPRASP2, BICD1, KIAA1549, PNMA2, CASTOR3P, EBF1, YES1, PPFIA3, KIF5C, DLG3,
CNTN4, NLGN4X, DLG5, CBX5, PNMA8A, ANK2, FRRS1L, TSPAN6, NMNAT2, DENND2A, ADGRL2, NRCAM, CAMK2D, IGDCC4, PCDHB2, NR2F2, NAP1L1P1, APBA2, ROBO1, MACROD2, HNRNPDL, FOXP2, EPB41L4B, C22orf46P, CPE,
PCDH7, ZEB1, DAB1, IRS1, ATAD1, FRMD5, NDRG4, MORN4, SGCB, ADAMTS3, IL17RD, PTPN11, CLSTN1, SEMA6A, PIP4K2B, DBN1, NREP, CXADR, NAP1L3, USP22, FMN2, FEZ1, TRIM2, FAM171A1, KIAA0408,
SGCE, GPRASP1, GYG2, SMARCC2, PTPRD, SDK1, LSM14A, PEG3, MATR3, MARK1, PDZRN3, PLS3, SCN2A, CALB2, ARFGEF3, CLIP3, SPOCK1, CADPS, HTATSF1, CBX1, ADGRL3, SV2A, TCAF1, ENAH, SNAP91,
PCLO, IFT81, NOS1AP, CFDP1, RCN2, LRATD1, MAP9, NUDT3, DPP10, SMARCA1, KIF3A, NOL4, DPYSL5, ZNF711, SOBP, AFAP1, CDH2, UNC119B, SORBS1, CPLX2, TJP1, RP3-403A15.5, MAP1B, KLC1, GRIN2B,
NCKAP1, SEMA6D, MAP2, CRMP1, MYEF2, HLTF, RGMB, ARHGEF25, TRIB2, CNN3, UBFD1, WASF3, FNBP1L, PREPL, TP53BP1, GABRB3, DCLK2, CORO2B, TMEFF2, HMGN1, PAX3, POU3F3, TCEAL7, TRIM9, MSL1,
CELSR2, EN2, NOVA1, RAB6B, ENOX1, GPRC5B, DCLK1, JAM3, NINL, NAP1L2, CCDC102B, MAGEF1, FAM171B, KIF26B, KIF5A, MAPK10, PCDH10, MMP16, ADGRB3, ADCY1, NOVA2, SNAP25, FZD3, B3GALNT1, ADGRA3,
SCN3B, SLAIN1, ATCAY, SCG2, MAGI1, CASK, CDC42BPA, AP2B1, STK39, GSK3B, RHOBTB3, WNK3, PIK3R3, NPAS3, CACNG4, FSTL5, DDAH1, IDS, DLG2, CTNNA2, SMC3, MID1, SLC8A3, ASXL3, DPYSL4,
GRIA4, RSF1, PCDHGB4, SCRN1, DYNC2H1, DYNC1LI2, KIF3C, SYT11, PCDHB10, GLI3, ELAVL2, SLC35F1, NCBP2, IFT38, CDK5R1, MCF2L, PTPN21, CTNND2, NUDT11, MAGI3, PCDHGB6, DTNA, FYN, SYT1, KCNQ3,
ZNF423, SERTAD4, MAP6, PHF21B, NAPB, RGS8, ARK2C, PHF14, GAREM1, PPFIA2, CACHD1, NKAPD1, VANGL2, NEO1, ZIC1, CHL1, MYT1L, GRIA3, CAP2, NYAP1, FGFR1, PREX2, MYO16, DAB2IP, KAZN,
CADM4, SOX9, ZIC4, GOLGA2P10, NGRN, YWHAE, CD24, TUBB2B, CNTNAP2, SCD5, PPP1CB, PCDHGB7, TMEM132C, OGA, POU4F1, PAM, MCC, ARMCX3, DIRAS1, TENM2, CNTN1, GRIA1, PTPRN2, SPRY1, ZNF334
